Gene list: BLASTOCYST
Species: Homo sapiens
Database: Enrichr library ARCHS4 Tissues
Set type: genes most highly and specifically expressed in a cell line or tissue across uniformly processed public RNA-seq samples
Resource: http://amp.pharm.mssm.edu/archs4

Genes (2316):
RANP1, GAPDHP67, TOMM20P4, ATP5PBP6, EFNA4, MORF4L1P1, NOC2LP1, MTCO1P3, MYADML, RPL5P24, S100A13, KRT8P41, MTND5P12, RPS20P2, TMEM31, PAICSP3, RPSAP25, HNRNPCP2, PUSL1, RPS23P7, RPL9P28, TRIML1, MTND1P2, RUMY3, FOXI3,
NUDT4P2, PSMA6P1, SLC28A3, RNF17, KRT8P31, ZNF280A, XRCC6P4, EEF1A1P24, SUMO2P1, BATF3, CKS1BP7, KRT18P22, RPS24P6, RPSAP4, PABPC1P2, RPSAP32, KPNA7, R3HDM2P2, RPL12P2, CLDN7, RPSAP75, LDHAP3, TRIP13, FIGN, NUFIP1P1,
ACE2, MTND4P35, EEF1GP4, RPS23P2, RPL7AP60, RPL29P28, RPS3AP53, LRRC37A12P, GINS2, KRT18P19, RPS23P8, MTCO1P22, GAPDHP24, CLDN6, ZBTB7C, EIF4BP6, RPL39P5, RPL7AP7, NPM1P37, RPL24P8, RPS8P3, MTND5P11, RPL18AP8, NPM1P52, TPI1P3,
RPS2P55, TAX1BP3, MPC1L, PSMA3P1, MKRN6P, RPL18AP3, HNRNPA1P47, PRTG, CLDN22, PTPRU, C1QBPP2, ENTR1P2, GAGE2E, GAPDHP25, TPT1P7, TBCAP1, RPL4P4, RPSAP17, BTF3P8, PDF, MUC15, RPL23AP39, GCSHP3, ZNF703, ATP5F1CP1,
HNRNPA1P73, LYPD4, COX6B1P4, RPL4P5, ETV4, ELF3, YBX1P1, EEF1B2P1, ZNF600, POTEKP, SLC2A14, CDX2, PDPN, VTI1BP2, MTND2P29, TUBB4AP1, ST13P4, ZNF511-PRAP1, EIF4BP8, KRT8P21, RPL17P26, AMOT, DSP, RPS7P5, NACAP8,
SLC12A3, MTND6P19, POTEF, RPL12P14, CLDN3, RPL35P3, TUBB4BP7, LDHBP2, MTND5P13, COBL, PHB1P21, RPL6P12, CCT7P1, HNRNPABP1, LIN28A, RPL31P63, LIM2, A4GALT, RPS8P10, KRT18, LSM12P1, TMEM191B, NID1, KIF15, ACTG1P12,
RPL5P10, TUBA4B, TENT5B, SLC7A4, RPL29P19, HSPA8P11, THRAP3P1, TRMT112P3, KRT18P7, SERBP1P3, RPSAP49, HNRNPCP7, PRAMEF19, RPL10AP1, SLC6A21P, AK2P2, ANKRD33B, COL9A3, CRIPTO, MRPL15, H2AZP1, MEIOSIN, RPL12P24, PACSIN3, CDCA3,
RPS12P2, POU5F1B, CCT4P1, TPT1P10, RPL12P12, FOXR1, H3P16, RNASEH1P2, RPL7P8, LIN28B, FAM162B, SPINK5, GNGT1, EI24P2, NLRP9, ANLN, PAGE2, FDXR, MTCO1P42, NMRK2, HNRNPA1P46, MTCO1P11, RPS3P6, RPS3AP26, TLE1P1,
CENPS, TECRP2, SPIC, SSX4, ING2, ATAD3A, HNRNPCL1, GAPDHP15, KRT8P40, COL21A1, GAPDHP40, RPL7P48, CGN, SAP18P3, RPL9P2, GAPDHP62, KRT8P45, RPL19P11, CYCSP55, PAICSP5, RPL10AP5, SETP20, RPL23AP41, KRT18P37, GAPDHP68,
ALPG, TUBB8P6, GTSF1, KLF15, TUBBP9, EIF4A1P10, NDUFB9P2, RPL7P59, IMMTP1, RPL21P123, NPM1P8, RPL17P2, PHKA1, TEAD4, RPS26P8, HAND1, WNT6, RPL12P44, RPL30P2, ARHGAP42, PRR13P5, GJA1, BNIP3P30, MTCYBP16, RPL21P42,
NPM1P42, RPL17P20, EEF1GP8, PDSS1, TRIM71, RPSAP40, ANO7, RPS6P22, RPP40, KRT18P3, VDAC1P3, ELOBP2, PFN1P9, OOEP, NPM1P29, ANXA2P3, SLC34A2, FOXH1, RACGAP1, KRT18P25, GAPDHP51, ATP1B3P1, PRR13P4, CENPN, PKMYT1,
FGFR4, HNRNPA1P38, SLC7A3, TPX2, MTCYBP7, NPM1P12, RPLP1P6, EIF2S2P3, PPIAP30, ZSCAN5C, KCTD9P6, CTSV, SUSD2, HORMAD2, KHDC1L, ARGFX, KRT8P25, KRT18P40, BTF3P6, ADRB1, CHCHD2P8, PPIAP14, RPS2P41, HMGB1P41, CTBP2P8,
HSPA8P1, CACYBPP2, ACTBP14, H3P36, RPS4XP10, HTATSF1P1, EIF4A1P4, EIF4BP2, KRT18P59, KANK4, RPS27AP2, NAALADL2, HNRNPA1P14, RPS3AP9, HMGB1P35, S100A16, RPS17P13, SUMO2P20, SERTAD4, BNIP3P1, NPPB, EEF1GP2, TRPC7, APOC1P1, HMGA1P1,
NPM3, MTCYBP19, RPL7L1P8, RPL29P7, LAD1, RPS17P1, DHRS13, KRT18P14, FGF8, GATA4, MTRNR2L13, SAMD11, TECRP1, MRAP, TOP1P1, MTND2P24, MTND4LP30, POU5F1, GGACT, L1TD1, TPT1P8, MRM1, IGF2BP1, PSMD10P3, TMEM37,
RPS26P4, RPL4P2, SLC17A8, BIK, RPL26P37, PIP5K1B, RPL4P6, FEN1P1, PPAN-P2RY11, RPS4XP4, ATF4P1, NEFH, ACTBP9, RPSAP12, CTBP2P4, EME1, AHCYP7, FGFR3, RPS15AP38, SLC25A5P4, MORF4L1P5, RPS7P13, TMED10P1, RPL24P2, KLF5,
RPL29P3, BUB3P1, RBMXP1, SLC25A31, HNRNPCP9, WNT7A, GATA3, TUBB8P7, SGO1, RPSAP29, TFCP2L1, SPG7, SOX15, RPS4XP2, RPL7AP6, DLGAP5, CDT1, TBPL2, CCT6P4, RPS3AP14, AFG3L2P1, MTND1P22, CHI3L2, RPS3AP32, ARHGAP8,
VDAC2P3, MERTK, RPS10P3, SLC7A7, GAPDHP41, ACTG1P4, RPL10P14, BOP1, ZNF750, AADACL3, TPT1P12, FABP5, PPIC, MTCO1P53, KRT19, MTND4P26, KRT8P32, EEF1A1P30, RPL17P1, POTEE, KDF1, HHLA2, DPPA3, FUOM, CITED4,
TEKT4P2, MRPL12, MTND2P13, ATP5F1BP1, RPL12P10, KRT18P28, RPSAP13, TBR1, RPS2P7, CPN1, ALPP, TPT1P3, ODF4, HMGB1P27, LRP2, PLBD1, SLC25A6P2, HMGB1P21, RBMX2P2, ZNF840P, ZNF57, PET117, ADH5P4, RPS7P3, RPL7P50,
KRT18P38, KRT18P41, STK24P1, FAUP1, SAP18P2, RHPN2, CPEB1, NPM1P27, NLRP7, RAMACL, EEF1A1P29, ATP5PBP7, EIF4A1P5, BRDT, ATF4P4, GAPDHP46, ALG1L1P, HNRNPA1P58, NPM1P24, RPL7AP14, BTF3P5, ACTG1P14, TUBB4A, SEPHS1P6, KLK13,
AGL, ST14, KRT18P43, SEMA6A, YBX1P4, RPSAP67, SLC29A2, RPL5P28, HNRNPA1P6, APOC1, VDAC1P6, RPL5P31, HCCS, GAL, EEF1A1P3, HSPD1P1, REEP1, HSPD1P8, RAPGEF4, RPL17P43, RPSAP74, CLDN4, YBX3P1, GIP, NLRP4,
TUBB8B, TPT1P11, ZNF98, CYP2S1, LAP3P2, SALL4, PABPC1P10, UBA52P8, NPM1P14, KRT18P13, RHOU, KRT8P10, KRT18P60, RPL7AP33, RPSAP15, ST13P6, RPS15AP25, RPS4XP7, SRRM1P3, RPS7P6, RPS2P6, RPSAP3, SIX3, RPS17P2, KRT8P5,
PRSS41, PGAM1P2, DCAF13P3, KRT18P24, USP43, ENPEP, HNRNPCP8, PPIAP1, PTMAP3, ZNF593, SUPT20HL1, KRT19P1, RPS15AP12, SNAI1, ACTG1P20, NIFKP6, GCM1, SACK1B, PSMA6P2, NTMT1, NEFHP1, RECQL4, CNTN6, MELK, SURF2,
MTND2P31, SNX8, TFAP2C, LAMA1, RPL13P, HAVCR1, HSPA8P6, UNC93A, RPL21P120, RPS10P27, RPS4XP1, NMU, EIF3LP3, YRDC, ANXA2P2, H3P44, SLC60A2P1, TMC7, HNRNPA1P41, SLC25A3P2, RPL7P36, GUCA1A, ARL4D, RPL12P7, KLRG2,
HNRNPA1P61, RPL7P32, HNRNPA1P28, NACAP5, HNRNPUP1, CCT6P2, NPM1P4, CSNK1A1P1, RPS26P2, RPL7P15, RPSAP43, DNAJB5P1, RPL27AP5, CT47A12, PPIAP31, EEF1A1P33, RPL9P7, SLC27A2, PPATP1, LARGE2, ACTBP1, CA12, ANXA3, CLP1, RPL10L,
RPLP0P6, RPS6P2, DLG3, MT1H, EMC6, KRT8P3, KRT8P23, RPL7P58, RPSAP45, RPL19P20, UBTFL8, HNRNPA1P55, HSPA8P18, RPL7AP8, GAPDHP73, NPM1P23, LSMEM2, PPP1R2B, EIF4A1P9, PITX1, GSTP1P1, PSMC1P12, GLDC, TRIML2, RHOXF2B,
RPSAP50, GAPDHP21, TOMM20L, HPDL, MRPS2, HMGB1P1, HNRNPDP1, PHB1P10, RPL7P38, HNRNPA1P1, WDHD1, KRT8P44, BCLAF1P2, RPSAP1, MEIKIN, SSX2B, NPM1P18, KRT8P19, RPS12P23, OR7E21P, SUMO2P6, NANOGNB, RPL32P9, ATP5F1AP2, RANP5,
MTCO1P6, MTND6P22, KRT8P34, NLRP2B, TGFBR3, EPHX3, RPL3P8, RPS17P14, TUBB7P, KRT18P11, RNF2P1, MTFP1, PKP2, PRAMEF17, GAPDHP1, B3GNT4, SLC25A10, AMDHD1, RPL5P11, BCLAF1P1, TUBB3P1, KLF17, EIF4A1P6, KHDRBS3, RPS20P25,
KRT18P1, VDAC2P1, RPL12P18, NOC2LP2, GAPDHP58, KRT18P52, DUSP9, KRT85, BIN2P1, CACYBPP1, TMEM86A, RPL7P37, HNRNPA1P21, RNPS1P1, SOHLH2, BTF3P4, CDC45, TRIM63, MFAP3L, KLF16, RPS7P11, NPM1P11, ACTG1P19, TUBAP4, SLC25A5P3,
MTCYBP22, RPS19P3, POC1A, FABP5P1, PABPC1P3, RPSAP21, RPS26P55, RAD1P1, PUDPP2, RPS7P15, MRPL15P1, RPSAP73, RPL12P42, BUB1B-PAK6, RPL12P20, RPL13AP5, GAPDHP63, HNRNPCP6, NPM1P41, RPSAP11, RPL17P41, IGBP1P4, RPS17P5, NME2P1, ASRGL1,
BYSL, RAC1P2, EEF1A1P42, RPL7P5, RPL7AP57, ACTBP12, HORMAD1, TCF24, OXT, EEF1A1P20, RPL12P26, NPM1P38, PRAP1, RHOXF2, EIF1P3, TMPRSS13, NR2F6, KRT8P11, RAC1P4, RPSAP24, RPL6P2, TET1P1, FTH1P15, KRT8P14, DUXB,
WDR18, ABHD12B, KRT8P50, CCDC73, PSMC1P4, EEF1A1P2, BAIAP2L1, MTND4P10, PERP, NPM1P32, MTND5P9, GAPDHP76, MTND1P27, MSMB, RPL5P25, TCP1P1, RPL21P127, IL1RAPL1, HSPA8P20, RPS9P1, ACTG1P15, GAPDHP59, ALDOAP1, FABP3, MTRNR2L7,
FTLP14, GAPDHP19, KRT18P20, RPL27AP, SLC7A2, MYBL2, RAB20, KRT18P48, IL34, MOB3B, RPL17P3, CSTF2, TUBA1C, JADE3, HMGB1P45, CTSLP8, BTBD10P1, NSUN5, SH2D7, RPL17P37, BASP1P1, PRDX1, PTTG2, HMGB3P6, LRRC1,
RPL31P35, RPL18P13, ACTG1P24, RNF39, LRRC61, RPSAP54, SLC6A19, ZNF726, NARS1P2, PGAM1P10, HGH1, HNRNPA1P51, EGFLAM, GAPDHP27, PINX1, RPSAP14, PUDP, GAPDHP66, NCAPG, GNB1L, CTAG2, RPS7P10, STS, RPL5P23, RUMY4,
AK4P2, MTND2P16, PDCD2L, LGR4, EEF1B2P2, NPM1P13, ANXA8L1, ESRP1, EFNA1, ODAM, PSMD7P1, PABPC1P1, EEF1B2P7, DLX3, TLCD1, CDC25A, EEF1B2P5, HNRNPCL4, RPL15P4, RPL23AP61, NPM1P30, RPSAP46, CALM2P4, SLC5A6, FRAT2,
XAGE2, KNSTRN, NPM1P17, RPL26P3, GPX1P1, TMEM201, ESRP2, B3GNT7, RPL5P8, RPL5P35, CKS1B, KRT18P15, HMGA1P5, RTKN, HHLA1, RTP1, CTH, RPL19P13, HNRNPA1P50, HNRNPCP3, RPL19P14, ST13P21, RPL13AP, TIMM8A, RPL29P11,
EEF1A1P1, EIF4A1P8, RPS26P54, PPIAP29, TICRR, SLC4A11, GJD2, OVOL1, DEPDC1, KRT8P38, TERT, MTCO1P24, PSMD4P1, RPS18P13, HSP90AA4P, TPM3P7, SENP3-EIF4A1, HNRNPA1P4, ATP6V1G1P4, OIP5, GBX2, PPIAP23, PSMC1P8, BOLA1, PCNAP3,
PGAM1P5, RPSAP57, DAB2, EEF1A1P32, RPS26P35, RPL9P5, AMOTL2, RTP3, KAT14, PSMA6P4, GREB1L, RPL12P4, DEFB122, DSG2, KRT8P30, TACSTD2, PPIL1P1, RPS24P13, NAA11, PSMC1P11, LDHAP7, APOC3, NHP2P2, RPS26P11, DPPA3P2,
RPS3AP44, RAC1P5, ARIH2P1, RBM38, KRT18P39, RPL14P1, HNRNPA1P22, CAMP, ALDOAP2, HNRNPA1P64, KRT18P18, HOMER1, RPS2P2, RPL5P30, HSP90AB3P, FKBP4P1, HMGB1P16, RPS4XP14, KRT18P68, RPL13AP3, PHB1P20, NACAP2, BSPRY, RPS26P28, GIPC2,
GAPDHP28, RPS7P8, RPL21P2, RPSAP47, NAP1L1P3, PPIAP3, RPS6P21, LRRFIP1P1, HMGB1P10, MAGEB2, RHOV, RPL36AP6, RPS3AP49, RPS15AP24, RPL29P30, RPS27AP1, SERBP1P5, RPSAP39, RTN4IP1, RPL7AP25, TEX11, EEF1B2P8, CCNA2, HNRNPA1P66, TUBBP8,
TPT1P6, NEK2P4, ST13P18, PHB1P1, RPL26P30, RFLNA, GAPDHP32, RPL21P28, RPS20P24, POLD2P1, RPL7P51, DHCR7, RPL13AP6, RPS23P9, RPSAP19, RPS5P2, STXBP6, PSMD8P1, PPIAP9, EEF1DP1, CYP51A1P2, AMD1P1, HNRNPA1P8, ACTG1P2, RPL13AP2,
RPS20P1, ESRRB, MRPL3P1, PRPF38AP1, HLA-DRB6, MYO5B, RPS13P2, CCDC34, RPL7AP66, SRP72P2, GNAI2P1, CDCA4, AFG2B, RPL23P10, HNRNPA1P53, EIF4A1P1, GAPDHP65, ARMC7, RPL26P31, RPL5P1, RPS2P24, RPL4P3, VN1R93P, RAD51AP1, KRT18P34,
TPMTP1, KRT8, ST13P12, RPS20P14, PRDX2P4, UTP14A, HNRNPCP4, HNRNPA1P44, KRT8P15, ZFP57, EEF1A1P28, KRT18P23, ACTG1P21, ACTN4P1, NOP56P2, NACAP7, C13orf42, FKBPL, CRYBG2, RPL22P19, RGS13, RPL14P3, PGDP1, CLIC1P1, FOXD3,
NIPAL1, RPSAP55, RPL32P31, PIN1P1, NPM1P25, UBE2C, RPL18AP16, FKBP4P6, RPSAP9, PMFBP1, NPM1P5, LDHAP5, CLPB, RPL9P3, RBM47, KRT18P6, EIF5P1, GDF9, TEAD3, CYP51A1P1, EEF1A1P8, CCDC51, EEF2KMT, PTGES3L-AARSD1, RPSAP16,
RPL14P5, RRAS2, MRRFP1, RPP25, RPS20P32, RANP8, UBE2D3P1, EXO1, ADAM18, HSP90AA5P, PROM1, RPS24P17, KLF4, PPIAP24, NPBWR1, PAICSP2, PPIAP11, ANP32BP3, RPS23P1, EGLN3, EPCAM, MS4A15, RPL5P32, ECE2, GARIN2,
HNRNPA1P12, TCL1B, RPS4XP21, ZNF823, RPS26P15, TPI1P1, LDHAP4, SLC25A5P7, RPL5P14, DDX43, MND1, RPL29P14, DCUN1D5, PEBP1P2, RPS4XP8, RPL12P35, MTND2P32, TAF4B, NUFIP1, HNRNPA3P14, PHB1P3, ZNF165, NPM1P10, VN1R110P, ACTG1P16,
RPL15P21, ATP6V1C2, LAMB1, SETP1, HNRNPA1P72, RPL7AP73, OR9Q1, GAPDHP71, PSORS1C2, ERCC6L, TET1, HNRNPA1P35, MTCO1P15, RPS6P16, BASP1, RPL6P8, RPL7P23, H3C9P, DLX5, SNX5P1, DLX4, DLX6, HNRNPA1P43, HNRNPDLP2, KRT8P35,
ETF1P1, CCDC74BP1, NPM1P34, TEKT4, EIF4A1P7, RPL15P18, RPS12P21, CCKBR, RPL5P22, COX11P1, ACTR3P2, VDAC3P1, RPL10AP3, GARIN5A, TINCR, RPL23P2, RPL29P2, HSP90AB6P, SLC25A24P2, EIF3LP2, ATF4P3, VCX3B, EEF1GP5, HNRNPA1P52, NLRP5,
ESRRAP1, MTND5P19, RUMY1, H1-8, TDRP, NPM1P31, ATP6V1E1P1, ZNF695, FMR1NB, HMGN1P14, RPS20P5, TUBB8P11, TRIM75, CTSL3P, RPL23AP65, SF3A3P1, RPSAP8, SETP8, TIGAR, RPL7AP31, RPL3P5, RPL35P4, TRIM6, PFN1P11, CDC6,
KIF26A, RPS4XP19, TRIP10, BMPR1AP1, RBMXP4, RPL7AP2, ZNF208, EEF1A1P16, SLC25A5P8, EXOSC3P1, RPL12P21, RPL26P35, RPL5P27, KRT8P7, KRT18P51, NPM1P21, YBX1P6, RPS2P52, HMGB1P28, GAPDHP31, RIDA, CDCA5, RPLP0P7, GAPDHP60, SLX9,
CHCHD2P9, NPM1P6, PDCL3P4, RUMY2, RPL24P7, RPL7P14, URGCP-MRPS24, DNMT3B, RPL13AP7, RPS14P8, RPL5P33, RPL6P30, GCSHP5, RPS26P52, TPT1P9, WDR72, PDCL2, RPL21P13, DCPH1, HMGB1P12, RPL10AP6, CENPS-CORT, EDARADD, NACA2, RPL10P1,
VN1R87P, SACK1H, KRT18P17, HSPA9P1, TMEM247, MYL11, RPL7P16, HNRNPA3P1, ANKDD1B, TOMM20P1, RPL18P11, DPPA3P1, RBM17P4, TRMT61A, SH3GL3, LYPD6B, SKA3, NKRF, RPS8P6, RPSAP28, CHCHD2P2, MTCO3P22, AMD1P2, RPL29P24, PPP1R14A,
ZNF723, EIF3FP1, RAB25, EIF3FP3, ACTBP7, ZNF732, DTL, CDKN3, RPS7P14, RPL12P17, CALM1P1, KLHL34, TPT1P5, TULP2, RPL32P34, MAEL, GAPDHP2, MSX2, RPL12P25, NPM1P9, SCGB3A2, RAD54L, NOC4L, EEF1A1P7, RPS12P5,
NPM1P36, HMGB1P26, GRB7, RPL13AP20, POP7, FSCN3, KRT18P8, RPL18AP2, ORC1, PSMC1P9, DNAJA1P3, SSX4B, ZAR1L, KRT8P13, GLDCP1, UBA52P3, DUX4L32, RPL21P67, SUCLA2P3, HNRNPA1P60, NIP7P2, RPL7P24, UBE2L4, RPSAP23, COX6A1P3,
PITX2, KNOP1P5, ZNF581, RPL12P19, EFHD1, WWP1P1, RPS4XP3, KLK8, SLC66A3, H3-4, RPLP0P11, PTDSS2, RPL3P3, MTCO1P2, GAPDHP64, RPS4XP18, SH3BP4, PSMB3P2, SCO2, HSPD1P9, ZNF205, MKRN4P, CYP11A1, RPL5P9, TRMT10A,
ELOCP21, TUBB8P9, HASPIN, SPSB4, EEF1A1P12, RPSAP2, ACTG1P11, CHCHD4, PRSS8, SETP14, GLULP4, EEF1GP7, RPL3P6, ZFP42, VDAC1P11, MAIP1, HNRNPA1P10, BTF3P11, PPIAP28, KRT18P57, RPL17P51, CDC20, PSMC1P10, HOXB7, RAD51,
GRTP1, RPSAP18, MTND4P13, TAGLN2P1, RIPK4, FDPSP5, KRT8P17, RPL5P26, FABP5P7, KRT18P27, TSPAN18, GAPDHP61, GMNN, WDR4, POLE2, RPL7P26, ANXA8, ZNF257, BTF3P2, EEF1GP3, ACTP1, CDS1, EEF1A1P36, RPSAP31, JUP,
KRT8P33, NUDT4B, RPS3AP43, RPS3AP46, MISP, RPL21P107, TUBBP10, TPT1P14, EIF4BP7, ACTL7A, RPS26P3, RPSAP7, ALG1L3P, SESN2, PDCD5P1, GRHL3, RPSAP61, MTCO3P13, SNX6P1, ERVMER34-1, ST13P15, RPS6P7, EEF1A1P26, TLE1, ST13P16,
PAGE5, SYCP3, CCNI2, LYPLA2P2, ST6GALNAC1, TMEM54, RPL19P21, HNRNPA1P62, KRT8P48, PTENP1, SPMIP9, DNMT3L, EIF1AXP1, KRT8P18, FDPSP1, RPSAP20, RPL12P28, RPS18P12, HMGB1P24, RPL5P29, LVRN, HMGB1P44, KRT18P65, MTND5P10, MTHFD2P7,
AK4P3, RPL12P39, BRD7P2, HMGB1P13, EEF1A1P21, HNRNPA1P7, RPS4XP11, RPL3P11, RPL11P5, RPL29P12, RPL17P25, DACT2, ZNF728, PA2G4P3, PLA2G10, EIF3IP1, ETF1P3, CCDC150P1, YWHABP1, FGF18, KRT18P26, ZNF730, UBE2SP1, RPL23AP31, GAPDHP69,
TJP3, GAPDHP37, DBF4P1, RPL7AP15, RPSAP69, RPS3AP50, WNT3A, SUPT20HL2, PDCL3P6, NPM1P2, FAM151A, HMGB1P29, PDCL3, RPL6P7, RRM2P2, RPS3AP29, GSTA3, HMGB1P4, TRIM60, RPL5P7, KTI12, RRP9, RPS12P26, NPM1P45, RPSA2,
TENT5D, BEND3, RPL10P15, RBBP8NL, ATP5F1AP3, ATP5F1AP7, POMC, RPSAP38, H3P38, ST13P3, COX8C, ST13P10, RSPH9, KRT18P55, HOXC6, ECEL1P1, HNRNPA1P2, WNT8A, UBTFL9, HNRNPA1P13, HIC2, ZNF676, NXF2B, RPL4P1, PHB1P11,
OLA1P1, RPS10P14, CFL1P2, TBX3, RPS26P31, PARD3, RBPJP6, VDAC1P1, HSPA8P14, HNRNPA1P29, HSPD1P2, ACTG1P10, PADI6, LPCAT3, PARPBP, GAPDHP38, HNRNPA1P36, PABPC3, DIAPH3, NPM1P46, RAI14, RPL7P45, CDK1, ACCSL, PTMAP2,
RPSAP63, CACNA2D3, NPM1P50, SLC49A4, VPS37C, HSPD1P7, CA2, NLE1, UBE2T, CIDEC, TUBAP2, TLK2P1, KRT18P16, HSD17B6, TPTE, DSCR8, XRCC6P2, CEBPA, SETP3, RHOXF1P3, PA2G4P2, RPL17P44, PLK1, CCIN, RPL9P30,
TUBBP6, RPL13P2, PHB1P18, RPL3P1, HNRNPA1P24, KRT8P42, UBE2CP4, PRIM1, EEF1A1P17, HNRNPA1P23, UPF3AP2, KRT18P12, CYP2F2P, POLR3G, DYNC2I2, KRT18P36, ADCK2, MTATP8P1, EEF1A1P31, RPS15AP18, KRT8P24, RPL23P11, ARHGAP42P2, MTATP6P3, SLC25A5P2,
ABHD17C, CALB1, TFAP2A, HMMR, ST13P11, RPL27AP8, POU5F1P5, RBMXP2, HOXC13, GLRX3P2, RPSAP22, RPL5P5, SUCLA2P1, PPIAL4F, EIF3KP2, GABRP, RPSAP76, HNRNPA1P5, RPL22P11, ATP6V0A4, RBMXL3, OVOL2, EIF2S2P2, RPL12P8, DPH2,
P2RY6, PFN1P12, TK1, GAPDHP44, KRT18P10, EIF4BP3, PPIAP7, NTHL1, EIF3LP1, KRT8P4, HNRNPA1P25, MTND6P4, MRGPRX3, UBBP3, RPSAP66, SEC63P1, RPL7AP4, ATP12A, GAPDHP20, MCM10, ST13P2, AURKB, RPL3P13, PPIAL4A, KRT18P31,
RPL23AP86, EEF1A1P10, RANP6, KARS1P1, RPF2P1, RPL19P18, TPM3P4, EEF1DP5, GLYAT, MAPK6P4, RPL10AP2, RPL23AP85, METTL1, S100A11P1, NPM1P35, SMPDL3A, MTND2P38, ILF2P1, GAPDHP45, PRR5-ARHGAP8, PEBP1P1, RPL7AP26, HNRNPA1P69, PCDH1, HNRNPA1P57,
RPS3P7, CCNB1, EIF4A1P2, SP8, SAPCD2, RPS15P5, RPL10P3, TTK, EEF1B2P6, ILF2P2, HNRNPA1P65, PPIAP15, SLC27A4, TUBAP1, GATA2, SRP72P1, GVINP2, RPL12P15, KRT8P39, RPS2P39, DEPDC1B, UTF1, RPL13AP23, RPL36P16, RPS20P35,
KRT8P8, INA, GAPDHP23, SNRPCP2, NDUFB9P1, BTF3P13, AMY1A, HNRNPA3P8, FOLR1, SHISA2, BCL2L12, KIFC1, HAPLN1, NCAPH, SPINT1, CAP1P2, MIS18A, PNLDC1, MTCO1P45, DDTL, DOLPP1, RPL26P19, DAG1, GRIN2A, HSPA8P9,
KRT18P35, AP1M2, RPL23AP83, STC2, RPL9P25, BUB1, RPS15P9, CCDC86, FABP5P10, PKP3, SLC25A5P5, KRT84, PPIAP32, FABP5P2, SERBP1P1, APOA1, MTND1P9, DCAF4L2, RPL5P3, MTND1P15, H3P12, SINHCAFP1, CDCA8, CELA1, SHC1P2,
PTH2, ZNF534, RPL12P37, DSCC1, LYAR, RPL7AP58, TUFMP1, ATG9B, MTCO1P18, RPS10P28, GAPDHP29, NXF2, CYCSP51, ATP5PBP3, RPL13P6, RPL6P29, PGK1P2, HMGB1P11, RPL3P9, KRT18P33, CHCHD2P11, RPS3AP6, PPIAP2, PHB1P7, RPSAP5,
KRT8P47, MTND4LP5, HNRNPA1P26, MTND2P8, UBBP5, RPL7AP38, RPL32P33, ALX1, GAPDHP70, KRT18P62, PPIAP16, GAPDHP47, HNRNPA1P39, HNRNPA1P9, MTCO1P14, RAC1P3, PGAM1P9, MRPL34, FABP5P3, FDPSP8, PHB1P8, PHOSPHO1, KRTCAP3, TSPAN15, SEC11B,
HSP90B3P, PPIAL4D, BZW1P1, H2AZP3, RPL17P22, RPL7AP11, BTF3L4P1, KRT18P9, RPS12P28, RPSAP6, HSPD1P3, RPS3AP22, RBM8B, KRT8P36, YTHDF2P1, HNRNPA1P71, CCNE1, ESRRA, ARHGEF16, NPM1P39, DPPA2, RPL12P32, ABCG2, MYOF, RPL12P33,
E2F8, RPL7P52, HNRNPA3P3, MMACHC, ACTBP8, TPT1P1, CABP7, DPRX, ERP29P1, PGAM4, SMARCE1P2, RPL15P2, KRTAP5-4, MAPRE1P1, GAPDHP55, MYO5BP1, TPT1P2, MPV17L2, UBE2SP2, AUNIP, KRT8P46, PTMAP8, PSG2, PSMC1P3, NDUFB4P12,
LRR1, RPL12P27, RPL5P15, RPSAP70, BTF3L4P3, VCX, GLUD2, HSP90AA2P, RPL23AP28, SLC25A5P6, RPS15AP40, FILIP1, TUBBP1, SACK1D, KHDC3L, ISCA1P1, INAVA, RPL12P41, SLC25A6P4, RPL5P17, RPS2P35, RPS10P2, QRSL1P1, NAP1L4P3, CCT5P1,
CIMIP2A, WASF4P, TPT1P4, MAFIP, GPR160, OOSP1, DDX18P6, MTND2P5, RPL6P27, LDHAP1, RPL6P21, RPL7P31, FAM184A, MORF4, HNRNPA1P74, PPIAP33, PPIAP19, RPL12P1, SUMO2P3, PA2G4P4, RPS4XP15, KRT18P61, SETP4, SLCO4C1, LRIG3,
UQCRHP2, RPSAP52, RPL23AP8, RPS4XP20, ATP2C2, RPS5P3, HMGN1P17, TUBB8P8, MYOG, SDAD1P2, SUN3, PAICSP4, MRPL58, EEF1A1P27, ABCF2P1, UBA52P6, KRT8P20, SH2D4A, NPM1P51, SLC13A1, RPS2P44, MTND2P9, KRT18P21, ACTG1P23, IGSF3,
TRIM60P14, GPR37, AURKA, TIMM9, HDGFL1, MTND4P16, KRT18P29, LYPLA1P3, RPL5P12, PGK2, ADCY10, MTND4P24, PAGE2B, NKD2, SEPHS1P4, TIPIN, PTGES, HSPA8P4, ALPL, TSNAX-DISC1, HSPA8P8, GAPDHP14, RPL35P5, SH2D5, XRCC6P5,
SSX2, BRD7P5, RPL7AP34, RPL31P11, EEF1B2P3, RPL5P34, RPSAP53, AK4, EIF2S2P5, PLAAT5, EEF1DP3, DHFRP1, CXADRP2, BTF3P10, EPPK1, DENND10P1, RPL23AP91, CDX1, KRT18P58, DCD, RPL3P10, RPS10P5, KRT18P63, RPL7P9, KRT8P22,
ATF4P2, MRPL35P3, RPL23AP73, WNT7B, TUBBP5, RHOXF1P1, SETP22, CENPW, RPS6P25, PPP1R14BP3, RPS19P1, PRDX1P1, RPS26P6, HNRNPA1P20, HNRNPA1P32, CFAP57, ITLN2, RPL36AP51, CLPSL1, HMGN1P35, RPL12P13, HPGD, RPSAP51, PSMC1P2, ST13P20,
YBX1P2, NPM1P22, TPI1P2, COX7B2, RPL7AP10, EIF3KP1, PROSER2, MTND4P6, RPL13AP17, SINHCAFP2, VGLL1, NOP56P1, KCTD9P3, GPX1P2, DDIT4L, PGAM1P6, TUBA3D, MTND1P8, SHCBP1, IMPDH1P4, ST13P19, KRT18P5, CLDN10, RPS26P43, PPIAP10,
ACTG1P3, XRCC6P1, DGCR6, ZNF560, PPIAP13, WWC2, AEN, TRIM61, RSL24D1P6, SETP21, APELA, PTGDR2, HMGB1P9, SOAT2, NUCKS1P1, VN1R85P, NLRP2, FOXE1, SP6, EIF4A1P11, GSC, CENPE, YBX1P10, PSMD12P1, RPL30P5,
KRT8P29, TOE1, SP5, DNAJC15, CYP26A1, KCNK1, ACTL8, HINT1P2, RPS3AP12, NPM1P47, UBBP1, EEF1A1P25, RNASE10, MRPL30P1, NAP1L1P1, KRT8P37, CRB3, TREX2, EEF1A1P15, RPL23AP37, RPL5P18, RPL6P25, RPL10P5, BNIP3P17, RPS3AP54,
ZNF296, RPL21P10, POLRMTP1, ANXA2P1, MTND6P3, RPL23AP74, FGF4, ATP6V1B1, RPL29P22, RFPL4B, KRT18P67, MTRNR2L5, PTMAP4, RPSAP10, NPM1P48, CTSLP1, SNX7, ADCK1, ANO1, HSPA8P5, KRT8P9, POU5F1P3, ATP6V0D2, RPL9P18, MTND1P32,
SPDYC, ZNF652P1, RPS15AP32, EIF4BP4, CCT5P2, CHCHD1, BCRP3, PPIAP26, OR8G5, GAGE1, PTGES3P3, MTCO1P28, RPS6P8, AQP3, NPM1P43, MIIP, RPL35P9, RPSAP44, GPM6B, HSF2BP, RPL5P20, RPL12P11, AIF1L, PGAM1P12, RPL3P12,
CHCHD2P6, KIF24, KRT18P64, AK4P1, RPS15AP5, BTF3P7, ECEL1P2, CCNB2, SERBP1P6, RPS4XP6, NPM1P19, USP8P1, HMGB1P20, RPL7P39, RPSAP42, VCX3A, KCNV2, KRT18P4, RPL7P22, HNRNPA1P67, RPS18P9, KRT8P43, HMGB1P48, GAPDHP74, RPS7P7,
RAB15, BTF3L4P2, RPS3AP25, KIF20A, RPL7AP30, PPIAP22, TUBB8, MTATP6P2, RPS4XP13, OSTCP2, TFDP3, RPL35AP26, RPS7P4, RPS24P16, RPLP1P13, HNRNPA1P11, TMPRSS2, ACOXL, RRM2, GATA6, RPS3AP23, PABPC1P4, ZNF729, HSPA8P7, VTI1BP1,
MYCN, NPM1P33, CENPA, RPS16P8, FUNDC1, GDPD2, KIF4A, SNX24, PHACTR1, GAPDHP33, AMY1B, RPL7P12, CTU2, FXYD4, HNRNPA1P42, B4GALNT3, SETSIP, ACTG2, NUF2, OR7E38P, HNRNPCP10, KRT8P1, MAGEC1, PGAM1P4, ANP32BP1,
RPL30P3, RPL23AP18, RPS4Y2, RBPMS2, HNRNPA1P33, ACTG1P1, DPPA5, RPL5P4, PPIAP25, RPL13AP25, RBM46, TUBBP2, SRM, MARCKSL1P2, PDCL3P5, IGDCC3, ACTBP11, VDAC1P2, HNRNPA1P56, IGBP1P3, CTSLP6, PDLIM1P1, NRBF2P2, EEF1A1P34, SLC7A8,
HMGB1P37, ACTBP6, SPAG5, KIF2C, RPS7P1, RPL12P6, JMJD4, NPM1P26, PPIL1, EEF1A1P38, SETP6, EIF3EP1, MAD2L1, MALSU1, HNRNPA1P34, RPL23AP77, RPL24P4, ZNF114, RPL23AP48, CCDC178, ISOC2, KRT8P49, RPLP2P1, ATAD3B, ARF4P1,
FABP5P11, MTFR2, BMS1P8, MTND2P21, RPS7P12, GPATCH4, RPL21P131, VDAC1P7, RPL5P6, PHB1P4, GJB7, FOXD2, COX6A1P2, OLFML1, ST13P5, ACTG1P18, GDF3, RPS15AP1, ALKBH1, RPS10P16, ST13P13, RPL12P31, NODAL, RPS2P48, POU5F1P4,
TM4SF5, CLDN19, RPSAP72, GRHL2, RPL35P1, TPT1P13, GAPDHP22, CDCA2, TCERG1L, MTCYBP18, COX4I1P1, HNRNPA1P16, LY6G6C, RFC3, RPS2P4, H2AC10P, SCML2P1, RPS3AP24, F2RL1, WEE2, RPL8P2, RPS3AP4, CAMSAP3, FAM86C1P, FTH1P16,
PPIAP6, SLC6A8, CTNNA1P1, PA2G4P1, PDCL3P3, ZBTB8OSP2, RPL7AP71, EIF1P7, RPS27AP3, GAPDHP75, RPL21P11, RPS26P13, WDR5, ADH6, HSPA8P16, HSPD1P5
